stereocilium
Xenopus laevis, Gene Ontology annotations

An actin-based protrusion from the apical surface of auditory and vestibular hair cells and of neuromast cells. These protrusions are supported by a bundle of cross-linked actin filaments (an actin cable), oriented such that the plus (barbed) ends are at the tip of the protrusion, capped by a tip complex which bridges to the plasma. Bundles of stereocilia act as mechanosensory organelles.

Identifier: GO:0032420
Parent terms: is a neuron projection; is a actin-based cell projection; part of stereocilium bundle
Child terms with annotated genes: stereocilium membrane (4)
Aspect: cellular component
Evidence codes: IEA electronic annotation

Genes annotated directly: located in, IEA (14):
cib2.L, cib2.S, eps8.L, eps8.S, espn.L, espn.S, fchsd2.L, fscn2.L, fscn2.S, morn4.L, morn4.S, myo3a.L, tspear.L, tspear.S

Further genes annotated to more specific terms (4):
myo1c.L myo1c.S ripor2.L ripor2.S
